phytochelatin absent from cell
Schizosaccharomyces pombe, PomBase single-locus phenotype annotations

A cell phenotype observed in the vegetative growth phase of the life cycle in which the amount of phytochelatin measured in a cell is too low to detect.

Identifier: FYPO:0002722
Synonyms: cadystin absent from cell; phytochelatin absent from cell during vegetative growth
Parent terms: is a substance absent from cell during vegetative growth; is a decreased cellular phytochelatin level

Genes whose perturbation gives this phenotype (3):
- gcs1 (glutamate-cysteine ligase Gcs1): gcs1-MN70 (unknown, Not assayed or wild type, Enzyme assay data) PMID:2894829
- gsa1 (glutathione synthetase large and small subunit Gsa1): gsa1-MN101 (other, Not assayed or wild type, Enzyme assay data) PMID:2894829
- pcs2 (phytochelatin synthetase): pcs2delta (deletion, Substance quantification) PMID:10369673; pcs2delta (deletion, Substance quantification) PMID:19001374
